GO term: positive regulation of sarcomere organization
Species: Homo sapiens
Database: Gene Ontology annotations
Description: Any process that increases the rate, frequency or extent of myofibril assembly by organization of muscle actomyosin into sarcomeres. The sarcomere is the repeating unit of a myofibril in a muscle cell, composed of an array of overlapping thick and thin filaments between two adjacent Z discs.
Identifier: GO:0060298
Synonyms: positive regulation of sarcomere organisation
Parent terms: is a positive regulation of striated muscle cell differentiation; is a positive regulation of cytoskeleton organization; is a regulation of sarcomere organization; is a positive regulation of supramolecular fiber organization
Regulates: positively regulates sarcomere organization
Aspect: biological process
Evidence codes: IDA direct assay; IEA electronic annotation; IMP mutant phenotype; ISS sequence or structural similarity

Genes annotated directly (6):
- BMP10 (bone morphogenetic protein 10): involved in, IDA (occurs in heart) PMID:17921333
- EDN1 (endothelin 1): involved in, IMP PMID:12847114
- MIR1-1 (microRNA 1-1): involved in, ISS (occurs in fetal cardiomyocyte)
- MYLK3 (myosin light chain kinase 3): involved in, ISS; IEA
- PRKD1 (protein kinase D1): involved in, IEA
- PROX1 (prospero homeobox 1): involved in, ISS; IEA
